Organism: Homo sapiens
Source: miEAA, miRPathDB Reactome mature

microRNAs (7):
hsa-miR-6798-5p, hsa-miR-484, hsa-miR-185-5p, hsa-miR-186-5p, hsa-miR-6090, hsa-miR-1323, hsa-miR-296-3p

microRNA set: Uptake and function of diphtheria toxin
